Organism: Mus musculus
Source: miEAA, NPInter mature

microRNAs (3):
- mmu-miR-1198-5p
- mmu-miR-124-3p
- mmu-miR-33-3p

microRNA set: Opn4
